Organism: Rattus norvegicus
Source: TransmiR v3, literature

Repressed microRNAs (1):
- rno-mir-33a: PMID 27199118

Transcription factor: Nfya (nuclear transcription factor Y subunit alpha)
